Organism: Canis lupus familiaris
Source: Gene Ontology annotations
Aspect: molecular function
Evidence codes: IEA electronic annotation

Genes annotated directly (1):
- SRD5A3 (steroid 5 alpha-reductase 3): enables, IEA

GO term: polyprenol reductase activity
Catalysis of the reaction: NADP + a ditrans,polycis-dolichol = NADPH + H+ + a di-trans, poly-cis-polyprenol.
Identifier: GO:0102389
Parent terms: is a oxidoreductase activity, acting on the CH-CH group of donors, NAD or NADP as acceptor
